mmu-miR-93-5p
Mus musculus, Enrichr library miRTarBase 2017

Set type: experimentally supported targets of a microRNA
Resource: http://mirtarbase.mbc.nctu.edu.tw/

Genes (26):
- Ago4 (argonaute RISC catalytic subunit 4)
- Bmpr2 (bone morphogenetic protein receptor type 2)
- Cd28 (CD28 antigen)
- Fam227a (family with sequence similarity 227, member A)
- Fgfr1op2 (FGFR1 oncogene partner 2)
- Id1 (inhibitor of DNA binding 1, HLH protein)
- Il10rb (interleukin 10 receptor, beta)
- Kdm2a (lysine (K)-specific demethylase 2A)
- Larp1 (La ribonucleoprotein 1, translational regulator)
- Mctp2 (multiple C2 domains, transmembrane 2)
- Mef2c (myocyte enhancer factor 2C)
- Morf4l1 (mortality factor 4 like 1)
- Nedd4l (neural precursor cell expressed, developmentally down-regulated gene 4-like)
- Neurl1b (neuralized E3 ubiquitin protein ligase 1B)
- Nfe2l2 (nuclear factor, erythroid derived 2, like 2)
- Pcdh10 (protocadherin 10)
- Pdp2 (pyruvate dehydrogenase phosphatase catalytic subunit 2)
- Ppp1r3b (protein phosphatase 1, regulatory subunit 3B)
- Ptp4a2 (protein tyrosine phosphatase 4a2)
- Sqstm1 (sequestosome 1)
- St8sia3 (ST8 alpha-N-acetyl-neuraminide alpha-2,8-sialyltransferase 3)
- Stat3 (signal transducer and activator of transcription 3)
- Timp2 (tissue inhibitor of metalloproteinase 2)
- Ubxn2a (UBX domain protein 2A)
- Vegfa (vascular endothelial growth factor A)
- Zbtb41 (zinc finger and BTB domain containing 41)
